Set: Diarrhea-associated hemolytic uremic syndrome
Species: Homo sapiens
Database: Enrichr library DisGeNET
Set type: genes associated with a disease
Resource: https://www.disgenet.org

Genes (9):
- SELP (selectin P)
- THBD (thrombomodulin)
- STX2 (syntaxin 2)
- CXCR4 (C-X-C motif chemokine receptor 4)
- STX1A (syntaxin 1A)
- CXCL12 (C-X-C motif chemokine ligand 12)
- CFH (complement factor H)
- C3AR1 (complement C3a receptor 1)
- FAS (Fas cell surface death receptor)
